Set: breast hypoplasia
Species: Homo sapiens
Database: Harmonizome dataset HPO Gene-Disease Associations
Description: Underdevelopment of the breast. (Human Phenotype Ontology, HP_0003187)
Link: http://compbio.charite.de/hpoweb/showterm?id=HP:0003187
Set type: phenotype
Association: gene-phenotype associations by mapping disease genes to disease phenotypes
Measurement: association by data aggregation

Genes (10):
ANTXR1, CDT1, EFNB1, IKBKG, ORC1, ORC4, ORC6, POC1A, TBX3, TP63
